Organism: Canis lupus familiaris
Source: Gene Ontology annotations
Aspect: biological process
Further genes annotated only to more specific terms: 546
Evidence codes: IEA electronic annotation

Genes annotated directly: involved in, IEA (7):
FASTKD4, RBM8A, MTREX, EIF4A3, USP25, NCBP1, NUDT12

GO term: mRNA metabolic process
The chemical reactions and pathways involving mRNA, messenger RNA, which is responsible for carrying the coded genetic 'message', transcribed from DNA, to sites of protein assembly at the ribosomes.
Identifier: GO:0016071
Synonyms: mRNA metabolism
Parent terms: is a RNA metabolic process
Child terms with annotated genes: mRNA processing (430); mRNA catabolic process (101); histone mRNA metabolic process (18); mRNA transcription (25); mRNA modification (20); mRNA methylguanosine-cap decapping (11)
